GO term: determination of bilateral symmetry
Species: Drosophila melanogaster
Database: Gene Ontology annotations
Description: The establishment of an organism's body plan or part of an organism with respect to a single longitudinal plane. The pattern can either be symmetric, such that the halves are mirror images, or asymmetric where the pattern deviates from this symmetry.
Identifier: GO:0009855
Synonyms: determination of bilateral asymmetry
Parent terms: is a specification of symmetry
Child terms with annotated genes: determination of left/right symmetry (18); determination of dorsal/ventral asymmetry (5)
Aspect: biological process
Evidence codes: IMP mutant phenotype

Genes annotated directly (1):
- Ilp8 (Insulin-like peptide 8): involved in, IMP PMID:22556250

Further genes annotated to more specific terms (23):
bsk, Ccdc39, CG7568, Dll, dome, drn, dtr, emc, grk, hop, Moe, Myo31DF, Myo61F, pll, puc, Rac1, Rho1, S, shg, Stat92E, tin, tub, upd1
